Gene set: TG(16:1(9Z)/20:1(11Z)/20:2n6)
Species: Homo sapiens
Database: Harmonizome dataset HMDB Metabolites of Enzymes
Link: http://www.hmdb.ca/metabolites/HMDB48664
Set type: metabolite
Association: protein-metabolite associations by manual literature curation
Measurement: association by literature curation

Genes (34):
- PLB1 (phospholipase B1)
- APOA5 (apolipoprotein A5)
- APOE (apolipoprotein E)
- CES1 (carboxylesterase 1)
- PNLIPRP1 (pancreatic lipase related protein 1)
- DGAT1 (diacylglycerol O-acyltransferase 1)
- MGLL (monoglyceride lipase)
- SLC27A1 (solute carrier family 27 member 1)
- MTTP (microsomal triglyceride transfer protein)
- APOC3 (apolipoprotein C3)
- PNLIP (pancreatic lipase)
- MOGAT2 (monoacylglycerol O-acyltransferase 2)
- LIPF (lipase F, gastric type)
- PNLIPRP2 (pancreatic lipase related protein 2 (gene/pseudogene))
- CPT1B (carnitine palmitoyltransferase 1B)
- MOGAT3 (monoacylglycerol O-acyltransferase 3)
- CEL (carboxyl ester lipase)
- P4HB (prolyl 4-hydroxylase subunit beta)
- MOGAT1 (monoacylglycerol O-acyltransferase 1)
- CETP (cholesteryl ester transfer protein)
- LIPA (lipase A, lysosomal acid type)
- LIPE (lipase E, hormone sensitive type)
- DGAT2 (diacylglycerol O-acyltransferase 2)
- PNPLA3 (patatin like domain 3, 1-acylglycerol-3-phosphate O-acyltransferase)
- APOB (apolipoprotein B)
- PNPLA4 (patatin like domain 4, phospholipase and triacylglycerol lipase)
- APOA1 (apolipoprotein A1)
- LIPG (lipase G, endothelial type)
- LIPC (lipase C, hepatic type)
- CD36 (CD36 molecule (CD36 blood group))
- LPL (lipoprotein lipase)
- CPT1A (carnitine palmitoyltransferase 1A)
- CPT2 (carnitine palmitoyltransferase 2)
- APOA4 (apolipoprotein A4)
